GO term: Cul2-RING ubiquitin ligase complex
Species: Canis lupus familiaris
Database: Gene Ontology annotations
Description: A ubiquitin ligase complex in which a cullin from the Cul2 subfamily and a RING domain protein form the catalytic core; substrate specificity is conferred by an elongin-BC adaptor and a SOCS/BC box protein.
Identifier: GO:0031462
Synonyms: CDL2 complex; CRL2 complex; cullin-RING ligase 2
Parent terms: is a cullin-RING ubiquitin ligase complex
Aspect: cellular component
Evidence codes: IBA biological aspect of ancestor; IEA electronic annotation; ISS sequence or structural similarity

Genes annotated directly (5):
- KLHDC2 (kelch domain containing 2): is active in, IEA
- COMMD1 (copper metabolism domain containing 1): part of, ISS
- PRAME (PRAME nuclear receptor transcriptional regulator): part of, IBA
- KLHDC10 (kelch domain containing 10): is active in, IEA
- ELOB (elongin B): part of, IBA

Genes annotated directly: part of, IEA (8):
- ASB4 (ankyrin repeat and SOCS box containing 4)
- CUL2 (cullin 2)
- FEM1A (fem-1 homolog A)
- FEM1B (fem-1 homolog B)
- FEM1C (fem-1 homolog C)
- GLMN (glomulin, FKBP associated protein)
- LRR1 (leucine rich repeat protein 1)
- ZSWIM4 (zinc finger SWIM-type containing 4)

Genes annotated directly: part of, IBA; IEA (7):
ZYG11A ZSWIM6 ZYG11B ZSWIM8 ZER1 ZSWIM5 APPBP2
